Gene list: PMC9987802-pone.0282564.s002.xlsx-MTXvsHD up-GeneSymbol
Species: Homo sapiens
Database: Enrichr library Rummagene signatures
Study: PMC9987802
Set type: gene sets mined from supplementary tables of open-access papers
Resource: https://rummagene.com/

Labelled up (65):
ACP5 ADORA2B AKAP12 ARPC5 BANK1 BHLHE41 BLK CCL20 CCL7 CD22 CD70 CD79A COL9A3 CTSL CTSV CXCL1 CXCL2 CXCL3 CXCL5 CXCL6 CXCR5 DCSTAMP DDIT4L DHRS9 EBF1
F3 GPER1 GPR15 HBB HBD HLA-DQA1 HLA-DQA2 IL1A KLK1 LAIR1 LAIR2 LHFPL2 MET MMP1 MMP10 MS4A1 MSR1 MT1X MT2A NIPAL4 NRP1 NSMAF OLFM4 OSBPL10 PIKFYVE
PLEKHG1 PLPP3 POU2AF1 PPARG PSPH SERPINB2 SLC7A11 SWAP70 TFPI2 TM4SF1 TM4SF19 TMEM176A TMEM176B TPST1 TSC22D1
